microRNA set: nuclear export
Species: Mus musculus
Database: miEAA, miRPathDB GO Biological process mature

microRNAs (3):
- mmu-miR-206-3p
- mmu-miR-1a-3p
- mmu-miR-222-3p
